GO term: negative regulation of corticotropin secretion
Species: Gallus gallus
Database: Gene Ontology annotations
Description: Any process that stops, prevents, or reduces the frequency, rate or extent of the regulated release of corticotropic hormone from a cell.
Identifier: GO:0051460
Synonyms: down regulation of adrenocorticotropin secretion; down-regulation of adrenocorticotropin secretion; downregulation of adrenocorticotropin secretion; negative regulation of ACTH secretion; negative regulation of adrenocorticotropic hormone secretion; negative regulation of adrenocorticotropin secretion
Parent terms: is a negative regulation of multicellular organismal process; is a regulation of corticotropin secretion; is a negative regulation of peptide hormone secretion
Regulates: negatively regulates corticotropin secretion
Aspect: biological process
Evidence codes: IBA biological aspect of ancestor; IEA electronic annotation

Genes annotated directly (1):
- CRHBP (corticotropin releasing hormone binding protein): involved in, IBA; IEA
